# catalytic activity, acting on a tRNA

Organism: Homo sapiens
Source: Harmonizome dataset GO Molecular Function Annotations 2025
Set type: molecular function
Association: gene-molecular function associations from curated gene annotations
Measurement: association by literature curation

Genes (42):
- ANKZF1 (ankyrin repeat and zinc finger peptidyl tRNA hydrolase 1)
- GATB (glutamyl-tRNA amidotransferase subunit B)
- AARS1 (alanyl-tRNA synthetase 1)
- LCMT2 (leucine carboxyl methyltransferase 2)
- MTFMT (mitochondrial methionyl-tRNA formyltransferase)
- BCDIN3D (BCDIN3 domain containing RNA methyltransferase)
- FTO (FTO alpha-ketoglutarate dependent dioxygenase)
- THG1L (tRNA-histidine guanylyltransferase 1 like)
- FTSJ1 (FtsJ RNA 2'-O-methyltransferase 1)
- TYW2 (tRNA wybutosine-synthesizing protein 2)
- DUS2 (dihydrouridine synthase 2)
- LARS1 (leucyl-tRNA synthetase 1)
- QTRT1 (queuine tRNA-ribosyltransferase catalytic subunit 1)
- PTRH1 (peptidyl-tRNA hydrolase 1 homolog)
- ELAC2 (elaC ribonuclease Z 2)
- TRMT5 (tRNA methyltransferase 5)
- PTRH2 (peptidyl-tRNA hydrolase 2)
- DTWD1 (DTW motif tRNA-uridine aminocarboxypropyltransferase 1)
- AARS2 (alanyl-tRNA synthetase 2, mitochondrial)
- NT5C3A (5'-nucleotidase, cytosolic IIIA)
- ALKBH1 (alkB homolog 1, histone H2A dioxygenase)
- TRPT1 (tRNA phosphotransferase 1)
- TRMT9B (tRNA methyltransferase 9B (putative))
- ETF1 (eukaryotic translation termination factor 1)
- TYW3 (tRNA-yW synthesizing protein 3 homolog)
- TYW5 (tRNA-yW synthesizing protein 5)
- TRNT1 (tRNA nucleotidyl transferase 1)
- MRPL58 (mitochondrial ribosomal protein L58)
- DTWD2 (DTW motif tRNA-uridine aminocarboxypropyltransferase 2)
- QTGAL (queuosine-tRNA galactosyltransferase)
- TRDMT1 (tRNA aspartic acid methyltransferase 1)
- PUS10 (pseudouridine synthase 10)
- ELAC1 (elaC ribonuclease Z 1)
- TRMT13 (tRNA methyltransferase 13)
- TRIT1 (tRNA isopentenyltransferase 1)
- ANG (angiogenin)
- DUS1L (dihydrouridine synthase 1 like)
- DUS4L (dihydrouridine synthase 4 like)
- TARS2 (threonyl-tRNA synthetase 2, mitochondrial)
- QTMAN (queuosine-tRNA mannosyltransferase)
- DUS3L (dihydrouridine synthase 3 like)
- QRSL1 (glutaminyl-tRNA amidotransferase subunit QRSL1)

Link: http://amigo.geneontology.org/amigo/term/GO:0140101
